fibroblast proliferation
Homo sapiens, Gene Ontology annotations

The multiplication or reproduction of fibroblast cells, resulting in the expansion of the fibroblast population.

Identifier: GO:0048144
Parent terms: is a cell population proliferation
Aspect: biological process
Evidence codes: IEA electronic annotation; IEP expression pattern; IMP mutant phenotype

Genes annotated directly (3):
- WNT7B (Wnt family member 7B): involved in, IEP PMID:19734317
- COL3A1 (collagen type III alpha 1 chain): involved in, IEA
- ZNF416 (zinc finger protein 416): involved in, IMP PMID:33625469
